Organism: Canis lupus familiaris
Source: Gene Ontology annotations
Aspect: biological process
Evidence codes: IEA electronic annotation

Genes annotated directly: involved in, IEA (4):
HEY2 EDNRA ENG EFEMP2

Further genes annotated to more specific terms (1):
NOTCH1

GO term: vascular associated smooth muscle cell development
The process aimed at the progression of a vascular smooth muscle cell over time, from initial commitment of the cell to a specific fate, to the fully functional differentiated cell. A vascular smooth muscle cell is a non-striated, elongated, spindle-shaped cell found lining the blood vessels.
Identifier: GO:0097084
Synonyms: vascular smooth muscle cell development
Parent terms: is a muscle cell development; part of vascular associated smooth muscle cell differentiation
Child terms with annotated genes: cardiac vascular smooth muscle cell development (1)
